# Variola virus hypothetical protein (gene: F6R)

Organism: Homo sapiens
Source: Enrichr library Virus-Host PPI P-HIPSTer 2020
Set type: human proteins that interact, or are predicted to interact, with a virus or viral protein
Resource: http://phipster.org/

Genes (36):
- SMARCA4 (SWI/SNF related BAF chromatin remodeling complex subunit ATPase 4)
- STAT3 (signal transducer and activator of transcription 3)
- CDK2 (cyclin dependent kinase 2)
- YWHAG (tyrosine 3-monooxygenase/tryptophan 5-monooxygenase activation protein gamma)
- ELAVL1 (ELAV like RNA binding protein 1)
- ESR1 (estrogen receptor 1)
- VCP (valosin containing protein)
- YWHAQ (tyrosine 3-monooxygenase/tryptophan 5-monooxygenase activation protein theta)
- ATM (ATM serine/threonine kinase)
- PKM (pyruvate kinase M1/2)
- RB1 (RB transcriptional corepressor 1)
- TERF1 (telomeric repeat binding factor 1)
- GRB2 (growth factor receptor bound protein 2)
- CHD1L (chromodomain helicase DNA binding protein 1 like)
- SMARCA5 (SNF2 related chromatin remodeling ATPase 5)
- PABPC1 (poly(A) binding protein cytoplasmic 1)
- RBL1 (RB transcriptional corepressor like 1)
- MAGOH (mago homolog, exon junction complex subunit)
- SRC (SRC proto-oncogene, non-receptor tyrosine kinase)
- MSN (moesin)
- EIF4A3 (eukaryotic translation initiation factor 4A3)
- BRCA1 (BRCA1 DNA repair associated)
- SIRT1 (sirtuin 1)
- DDX3X (DEAD-box helicase 3 X-linked)
- CHD2 (chromodomain helicase DNA binding protein 2)
- TERF2 (telomeric repeat binding factor 2)
- APP (amyloid beta precursor protein)
- EP300 (EP300 lysine acetyltransferase)
- EP400 (E1A binding protein p400)
- YWHAZ (tyrosine 3-monooxygenase/tryptophan 5-monooxygenase activation protein zeta)
- SMARCAL1 (SNF2 related chromatin remodeling annealing helicase 1)
- AHCY (adenosylhomocysteinase)
- BAG3 (BAG cochaperone 3)
- RBL2 (RB transcriptional corepressor like 2)
- SMARCAD1 (SNF2 related chromatin remodeling ATPase with DExD box 1)
- ARRB2 (arrestin beta 2)
